# ZINC CHLORIDE

Organism: Homo sapiens
Source: DGIdb

Targets (5):
- HMOX1 (heme oxygenase 1): NCI
- CD2 (CD2 molecule): NCI
- TP53 (tumor protein p53): NCI
- G6PD (glucose-6-phosphate dehydrogenase): NCI
- ANPEP (alanyl aminopeptidase, membrane): NCI
